# AG-537

Organism: Homo sapiens
Source: Probes & Drugs

Targets (25):
- POLB (DNA polymerase beta): biochemical pActivity 6.9
- MEN1 (menin 1): biochemical pActivity 4.55
- MAPT (microtubule associated protein tau): biochemical pActivity 5.0
- DNM1 (dynamin 1): biochemical pActivity 5.77
- HPGD (15-hydroxyprostaglandin dehydrogenase): biochemical pActivity 4.8
- BLM (BLM RecQ like helicase): biochemical pActivity 4.49
- FTL (ferritin light chain): biochemical pActivity 4.45
- ALDH1A1 (aldehyde dehydrogenase 1 family member A1): biochemical pActivity 4.4
- NPSR1 (neuropeptide S receptor 1): biochemical pActivity 5.4
- CHRM1 (cholinergic receptor muscarinic 1): biochemical pActivity 4.75
- TP53 (tumor protein p53): biochemical pActivity 4.5
- ALOX15 (arachidonate 15-lipoxygenase): biochemical pActivity 5.5
- EGFR (epidermal growth factor receptor): biochemical pActivity 5.94; cellular pActivity 5.52
- KDM4E (lysine demethylase 4E): biochemical pActivity 5.45
- MAPK1 (mitogen-activated protein kinase 1): biochemical pActivity 4.6
- RECQL (RecQ like helicase): biochemical pActivity 6.32
- TDP1 (tyrosyl-DNA phosphodiesterase 1): biochemical pActivity 6.45
- LMNA (lamin A/C): biochemical pActivity 5.5
- KMT2A (lysine methyltransferase 2A): biochemical pActivity 4.55
- HSD17B10 (hydroxysteroid 17-beta dehydrogenase 10): biochemical pActivity 4.8
- ALOX12 (arachidonate 12-lipoxygenase, 12S type): biochemical pActivity 4.7
- NFKB1 (nuclear factor kappa B subunit 1): biochemical pActivity 5.25
- CYP3A4 (cytochrome P450 family 3 subfamily A member 4): biochemical pActivity 5.7
- PHKA2 (phosphorylase kinase regulatory subunit alpha 2): biochemical pActivity 6.2
- PMP22 (peripheral myelin protein 22): biochemical pActivity 4.07
